MP_ABNORMAL_HEAD_SKIN_MORPHOLOGY
Mus musculus, MSigDB 2026.2.Mm, Mammalian Phenotype Ontology

any anomaly in a zone of skin that is part of the head

Exact source: MP:0030529

Members (34):
- Abcc6 (ATP-binding cassette, sub-family C member 6)
- Acd (adrenocortical dysplasia)
- Ap3b1 (adaptor-related protein complex 3, beta 1 subunit)
- Bloc1s3 (biogenesis of lysosomal organelles complex-1, subunit 3)
- Cbl (Cbl proto-oncogene)
- Clps (colipase, pancreatic)
- Dsc1 (desmocollin 1)
- Dsg3 (desmoglein 3)
- Enpp1 (ectonucleotide pyrophosphatase/phosphodiesterase 1)
- Gna11 (guanine nucleotide binding protein, alpha 11)
- Gnaq (guanine nucleotide binding protein, alpha q polypeptide)
- Gt(ROSA)26Sor (gene trap ROSA 26, Philippe Soriano)
- Hps1 (HPS1, biogenesis of lysosomal organelles complex 3 subunit 1)
- Hps4 (HPS4, biogenesis of lysosomal organelles complex 3 subunit 2)
- Hps5 (HPS5, biogenesis of lysosomal organelles complex 2 subunit 2)
- Hps6 (HPS6, biogenesis of lysosomal organelles complex 2 subunit 3)
- Kit (Kit proto-oncogene receptor tyrosine kinase)
- Kitl (kit ligand)
- Krt2 (keratin 2)
- Lyst (lysosomal trafficking regulator)
- Mc1r (melanocortin 1 receptor)
- Mitf (melanogenesis associated transcription factor)
- Myo5a (myosin VA)
- Nf1 (neurofibromin 1)
- Nt5e (5' nucleotidase, ecto)
- Oca2 (oculocutaneous albinism II)
- Plau (plasminogen activator, urokinase)
- Polh (polymerase (DNA directed), eta (RAD 30 related))
- Rpl27a (ribosomal protein L27A)
- Rps19 (ribosomal protein S19)
- Rps20 (ribosomal protein S20)
- Slc24a5 (solute carrier family 24, member 5)
- Snai2 (snail family zinc finger 2)
- Tyr (tyrosinase)
